Relations of Homo sapiens GTF2H4 in curated interaction databases, through Pathway Commons

GTF2H4 interacts with ACTA1 (HPRD) [PMID 11780067]; ACTL6A (HPRD) [PMID 11780067]; ARC (HPRD) [PMID 11780067]; BRCA1 (BioGRID) [PMID 9159119]; BRD2 (BioGRID) [PMID 30554943]; BRD3 (BioGRID) [PMID 30554943]; BRDT (BioGRID) [PMID 30554943]; BTAF1 (BioGRID) [PMID 9159119]; C9orf78 (BioGRID) [PMID 35241646]; CAMK2B (BioGRID) [PMID 36736316]; CAMK2D (BioGRID) [PMID 36736316]; CAMK2G (BioGRID) [PMID 36736316]; CCNH (IntAct/DIP/BioGRID/HPRD) [PMID 8692842, 9130708, 15220921, 19172752, 22939629, 26340423 and 1 more]; CD6 (BioGRID) [PMID 33961781]; CDC7 (BioGRID) [PMID 35271311]; CDK1 (HPRD) [PMID 9130708]; CDK7 (IntAct/BioGRID/HPRD) [PMID 8692842, 15220921, 17643375, 23602568, 26340423, 29568061 and 5 more]; CDK9 (BioGRID) [PMID 36736316]; CETN2 (BioGRID) [PMID 35271311]; DDRGK1 (BioGRID) [PMID 32807901]; E2F1 (BIND) [PMID 12629508]; E2F4 (BIND) [PMID 11799066]; EAF1 (IntAct/BioGRID) [PMID 32296183]; EIF1AD (IntAct/BioGRID) [PMID 32296183]; ERCC2 (IntAct/DIP/HPRD) [PMID 8692842, 9118947, 15220921, 19172752, 26340423, 27193682 and 1 more].
GTF2H4 interacts with ERCC3 (IntAct/DIP/BioGRID/HPRD) [PMID 8692842, 9118947, 15220921, 19172752, 22939629, 24981860 and 8 more]; ERCC5 (BioGRID/HPRD) [PMID 16246722, 33961781]; ESR1 (IntAct/BioGRID) [PMID 31527615]; FKBP10 (BioGRID) [PMID 31536960]; GPR182 (BioGRID) [PMID 33961781]; GRPEL1 (BioGRID) [PMID 31536960]; GTF2A1 (IntAct/DIP/HPRD) [PMID 11780067, 27193682, 33707221]; GTF2A2 (IntAct/DIP) [PMID 27193682, 33707221]; GTF2B (IntAct/DIP/BioGRID/HPRD) [PMID 9159119, 11780067, 27193682, 33707221]; GTF2E1 (IntAct/DIP/BioGRID/HPRD) [PMID 9159119, 11113176, 11780067, 27193682, 33707221]; GTF2E2 (IntAct/DIP/HPRD) [PMID 11780067, 27193682, 33707221]; GTF2F1 (IntAct/DIP/BioGRID/HPRD) [PMID 9159119, 11780067, 24981860, 27193682, 33707221]; GTF2F2 (IntAct/DIP) [PMID 27193682, 33707221]; GTF2H1 (IntAct/DIP/BioGRID/HPRD) [PMID 8692842, 9118947, 9130708, 15220921, 19172752, 22939629 and 5 more]; GTF2H2 (IntAct/DIP/BioGRID/HPRD) [PMID 8692842, 11062469, 15220921, 19172752, 19934020, 22939629 and 7 more]; GTF2H2C (IntAct/BioGRID) [PMID 24981860, 26186194, 26344197, 28514442, 33961781]; GTF2H2C_2 (IntAct/BioGRID) [PMID 24981860, 26186194, 26344197, 28514442, 33961781]; GTF2H3 (IntAct/DIP/BioGRID/HPRD) [PMID 8692842, 9118947, 12080057, 15220921, 19172752, 22939629 and 7 more]; GTF2H5 (IntAct/DIP/BioGRID) [PMID 19172752, 24981860, 26340423, 26496610, 27193682, 28514442 and 3 more]; HNF4A (BIND) [PMID 14988562]; IFITM2 (HPRD) [PMID 15220921]; LNPEP (BioGRID) [PMID 33961781]; MCC (BioGRID) [PMID 33961781]; MED1 (HPRD) [PMID 11780067]; MED10 (IntAct) [PMID 33707221].
GTF2H4 interacts with MED11 (IntAct) [PMID 33707221]; MED14 (IntAct) [PMID 33707221]; MED15 (IntAct) [PMID 33707221]; MED16 (IntAct) [PMID 33707221]; MED17 (IntAct) [PMID 33707221]; MED18 (IntAct) [PMID 33707221]; MED19 (IntAct) [PMID 33707221]; MED20 (IntAct) [PMID 33707221]; MED21 (IntAct/BioGRID/HPRD) [PMID 9159119, 11780067, 33707221]; MED22 (IntAct) [PMID 33707221]; MED23 (IntAct) [PMID 33707221]; MED24 (IntAct) [PMID 33707221]; MED25 (IntAct) [PMID 33707221]; MED27 (IntAct) [PMID 33707221]; MED28 (IntAct) [PMID 33707221]; MED29 (IntAct) [PMID 33707221]; MED30 (IntAct) [PMID 33707221]; MED31 (IntAct) [PMID 33707221]; MED4 (IntAct) [PMID 33707221]; MED6 (IntAct) [PMID 33707221]; MED7 (IntAct) [PMID 33707221]; MED8 (IntAct) [PMID 33707221]; MED9 (IntAct) [PMID 33707221]; MGARP (BioGRID) [PMID 31536960]; MNAT1 (IntAct/BioGRID/HPRD) [PMID 8692842, 9118947, 9130708, 15220921, 22939629, 26340423 and 2 more].
GTF2H4 interacts with MYC (BioGRID) [PMID 29467282]; NEURL4 (IntAct) [PMID 29426014]; NR2C2 (BioGRID) [PMID 30463901]; NT5C (BioGRID) [PMID 33961781]; NUCB2 (BioGRID) [PMID 31536960]; POLR2A (IntAct/DIP/BioGRID) [PMID 9159119, 27193682, 33707221]; POLR2B (IntAct/DIP) [PMID 27193682, 33707221]; POLR2C (IntAct/DIP) [PMID 27193682, 33707221]; POLR2D (IntAct/DIP) [PMID 27193682, 33707221]; POLR2E (IntAct/DIP) [PMID 27193682, 33707221]; POLR2F (IntAct/DIP) [PMID 27193682, 33707221]; POLR2G (IntAct/DIP) [PMID 27193682, 33707221]; POLR2H (IntAct/DIP) [PMID 27193682, 33707221]; POLR2I (IntAct/DIP) [PMID 27193682, 33707221]; POLR2J (IntAct/DIP) [PMID 27193682, 33707221]; POLR2K (IntAct/DIP) [PMID 27193682, 33707221]; POLR2L (IntAct/DIP) [PMID 27193682, 33707221]; PRDM11 (IntAct/BioGRID) [PMID 24981860]; PRKN (BioGRID) [PMID 35256949]; PRMT2 (BioGRID) [PMID 24981860]; PRSS8 (BioGRID) [PMID 33961781]; RB1 (BIND) [PMID 12629508]; RCN2 (BioGRID) [PMID 31536960]; REEP5 (BioGRID) [PMID 33961781]; RNF11 (BioGRID) [PMID 23751493].
GTF2H4 interacts with RNF4 (BioGRID) [PMID 29180619]; SHLD2 (BioGRID) [PMID 30154076]; SIRT6 (BioGRID) [PMID 34244565]; SMARCA4 (HPRD) [PMID 11780067]; SMARCB1 (HPRD) [PMID 11780067]; SMARCC1 (HPRD) [PMID 11780067]; SMARCC2 (HPRD) [PMID 11780067]; SMARCD1 (HPRD) [PMID 11780067]; SMARCE1 (HPRD) [PMID 11780067]; SREK1IP1 (IntAct/BioGRID) [PMID 32296183]; STAU1 (BioGRID) [PMID 36232890]; TAF1 (HPRD) [PMID 11780067]; TBP (IntAct/DIP/BioGRID) [PMID 9159119, 27193682, 33707221]; TCEA1 (IntAct/DIP) [PMID 27193682]; THAP3 (BioGRID) [PMID 33961781]; TIPARP (BioGRID) [PMID 35439318]; TLN1 (BioGRID) [PMID 33961781]; TP53 (BioGRID) [PMID 8612585]; TP53BP1 (IntAct/BioGRID) [PMID 29656893]; TUBB (HPRD) [PMID 11780067]; TUSC2 (BioGRID) [PMID 33961781]; XBP1P1 (BioGRID) [PMID 12080057]; ZBTB10 (BioGRID) [PMID 30629181].
GTF2H4 is affected by tetra-mu3-sulfido-tetrairon (IntAct) [PMID 14681455, 15220921, 22572993, 27193682, 33211877].
GTF2H4 is in a complex with BRCA1 (CORUM) [PMID 9159119]; CAPRIN1 (CORUM) [PMID 11060040]; CCNH (IntAct/CORUM) [PMID 8692842, 9118947, 9852112, 14681455, 15220921, 22572993 and 2 more]; CDK7 (IntAct/CORUM) [PMID 8692842, 9118947, 9852112, 14681455, 15220921, 22572993 and 2 more]; CLP1 (CORUM) [PMID 11060040]; CPSF3 (CORUM) [PMID 11060040]; CPSF6 (CORUM) [PMID 11060040]; CPSF7 (CORUM) [PMID 11060040]; DHX16 (CORUM) [PMID 11060040]; ERCC2 (IntAct/CORUM) [PMID 8692842, 9118947, 9159119, 9305922, 9852112, 14681455 and 4 more]; ERCC3 (IntAct/CORUM) [PMID 8692842, 9118947, 9159119, 9305922, 9852112, 11060040 and 5 more]; GTF2B (CORUM) [PMID 9159119, 9305922]; GTF2E1 (CORUM) [PMID 9159119, 9305922]; GTF2E2 (CORUM) [PMID 9159119, 9305922]; GTF2F1 (CORUM) [PMID 9159119, 9305922]; GTF2F2 (CORUM) [PMID 9159119, 9305922]; GTF2H1 (IntAct/CORUM) [PMID 8692842, 9118947, 9159119, 9305922, 9852112, 14681455 and 4 more]; GTF2H2 (IntAct/CORUM) [PMID 8692842, 9118947, 9159119, 9305922, 9852112, 14681455 and 4 more]; GTF2H3 (IntAct/CORUM) [PMID 8692842, 9118947, 9159119, 9305922, 9852112, 14681455 and 4 more]; GTF2H5 (IntAct/CORUM) [PMID 8692842, 14681455, 15220921, 22572993, 27193682, 33211877]; MED21 (CORUM) [PMID 9159119]; MNAT1 (IntAct/CORUM) [PMID 8692842, 9118947, 9852112, 14681455, 15220921, 22572993 and 2 more]; MRE11 (CORUM) [PMID 11060040]; NUDT21 (CORUM) [PMID 11060040]; PCF11 (CORUM) [PMID 11060040].
GTF2H4 is in a complex with POLR2A (CORUM) [PMID 9159119, 9305922]; POLR2B (CORUM) [PMID 9159119, 9305922]; POLR2C (CORUM) [PMID 9159119, 9305922]; POLR2D (CORUM) [PMID 9159119, 9305922]; POLR2E (CORUM) [PMID 9159119, 9305922]; POLR2F (CORUM) [PMID 9159119, 9305922]; POLR2G (CORUM) [PMID 9159119, 9305922]; POLR2H (CORUM) [PMID 9159119, 9305922]; POLR2I (CORUM) [PMID 9159119, 9305922]; POLR2J (CORUM) [PMID 9159119, 9305922]; POLR2K (CORUM) [PMID 9159119, 9305922]; POLR2L (CORUM) [PMID 9159119, 9305922]; PTBP1 (CORUM) [PMID 11060040]; SFPQ (CORUM) [PMID 11060040]; TBP (CORUM) [PMID 9159119, 9305922]; TJP1 (CORUM) [PMID 11060040]; U2AF1 (CORUM) [PMID 11060040]; U2AF2 (CORUM) [PMID 11060040].